PMC11186432__F4
Homo sapiens, Harmonizome dataset PFOCR Pathway Figure Associations 2024

Different regulatory functions of F-box proteins in gastric cancer (Pathway Figure Optical Character Recognition, )

Study: PMC11186432
Link: https://pfocr.wikipathways.org/figures/PMC11186432__F4.html
Set type: pathway
Association: protein-pathway associations extracted from figures in published literature
Measurement: association by literature curation

Genes (15):
- CDH2 (cadherin 2)
- FBXL2 (F-box and leucine rich repeat protein 2)
- FBXL5 (F-box and leucine rich repeat protein 5)
- FBXO11 (F-box protein 11)
- FBXO2 (F-box protein 2)
- FBXO21 (F-box protein 21)
- FBXO31 (F-box protein 31)
- FBXW5 (F-box and WD repeat domain containing 5)
- FBXW7 (F-box and WD repeat domain containing 7)
- FOXM1 (forkhead box M1)
- LATS1 (large tumor suppressor kinase 1)
- PDCD4 (programmed cell death 4)
- PTEN (phosphatase and tensin homolog)
- RHOA (ras homolog family member A)
- VDAC3 (voltage dependent anion channel 3)
